Organism: Homo sapiens
Source: miEAA, miRWalk GO mature

microRNAs (20):
hsa-miR-145-5p, hsa-miR-93-3p, hsa-miR-19b-1-5p, hsa-miR-101-3p, hsa-miR-128-3p, hsa-miR-106b-5p, hsa-miR-615-3p, hsa-miR-30c-5p, hsa-miR-34a-5p, hsa-miR-181a-5p, hsa-miR-17-5p, hsa-miR-424-5p, hsa-miR-484, hsa-miR-497-5p, hsa-miR-21-5p, hsa-miR-335-5p, hsa-miR-93-5p, hsa-miR-203a-3p, hsa-miR-324-5p, hsa-miR-26b-5p

microRNA set: GO0060674 placenta blood vessel development
